spliceosomal snRNP complex
Dictyostelium discoideum, Gene Ontology annotations

A small ribonucleoprotein complex involved in formation of the spliceosome.

Identifier: GO:0097525
Parent terms: is a small nuclear ribonucleoprotein complex
Child terms with annotated genes: U5 snRNP (13); U1 snRNP (14); U2 snRNP (19); U4 snRNP (8); U6 snRNP (7); spliceosomal tri-snRNP complex (25)
Aspect: cellular component
Evidence codes: IDA direct assay

Genes annotated directly (1):
- capB (hypothetical protein): part of, IDA PMID:21667333

Further genes annotated to more specific terms (50):
- ascc3l (DEAD/DEAH box helicase)
- crop (Luc7 family protein)
- DDB_G0269300 (hypothetical protein)
- DDB_G0270344 (hypothetical protein)
- DDB_G0280121 (C2H2-type zinc finger-containing protein)
- DDB_G0281621 (SART-1 family protein)
- DDB_G0283361 (hypothetical protein)
- DDB_G0289453 (LSM domain-containing protein)
- DDB_G0289547 (RNA recognition motif-containing protein RRM)
- DDB_G0293596 (hypothetical protein)
- DDB_G0294559 (RNA recognition motif-containing protein RRM)
- eftud2 (U5 small nuclear ribonucleoprotein subunit)
- lsm2 (LSM domain-containing protein)
- lsm3 (LSM domain-containing protein)
- lsm4 (LSM domain-containing protein)
- lsm5 (LSM domain-containing protein)
- lsm6 (LSM domain-containing protein)
- lsm7 (LSM domain-containing protein)
- lsm8 (LSM domain-containing protein)
- nhp2l1 (U4/U6 small nuclear ribonucleoprotein)
- phf5a (PHD finger-like domain-containing protein 5A)
- prp18 (hypothetical protein)
- prp40 (FF domain-containing protein)
- prpf3 (U4/U6 small nuclear ribonucleoprotein)
- prpf31 (pre-mRNA processing factor 31)
- prpf39 (pre-mRNA processing factor 39)
- prpf4 (U4/U6 small nuclear ribonucleoprotein)
- prpf6 (PRP1 splicing factor domain-containing protein)
- prpf8 (Mov34/MPN/PAD-1 domain-containing protein)
- sf3a1 (SWAP/Surp domain-containing protein)
- sf3a2 (U1-type zinc finger-containing protein)
- sf3a3 (C2H2-type zinc finger-containing protein)
- sf3b1 (HEAT repeat-containing protein)
- sf3b2 (PSP proline-rich domain-containing protein)
- sf3b3 (CPSF domain-containing protein)
- sf3b4 (RNA recognition motif-containing protein RRM)
- sf3b5 (splicing factor 3B subunit 10 family protein)
- snrp70 (U1 small nuclear ribonucleoprotein 70 kDa protein)
- snrpA1 (U2 small nuclear ribonucleoprotein A')
- snrpb (LSM domain-containing protein)
- snrpB2 (U2 small nuclear ribonucleoprotein B)
- snrpC (C2H2-type zinc finger-containing protein)
- snrpD1 (LSM domain-containing protein)
- snrpD2 (LSM domain-containing protein)
- snrpD3 (LSM domain-containing protein)
- snrpE (small nuclear ribonucleoprotein E)
- snrpF (LSM domain-containing protein)
- snrpG (LSM domain-containing protein)
- txnl4a (DIM1-like protein)
- wdr57 (WD40 repeat-containing protein)
